# OTX2 (orthodenticle homeobox 2)

Organism: Homo sapiens
Source: ChEA3 tissue library, circulatory
Content: genes co-expressed with the factor in samples of this tissue

Co-expressed genes (300):
AC009299.4, TPRX2, CTD-2007N20.1, SALL1P1, IGLV7-46, RP11-483E23.2, RP11-813B8.1, MUC4, ADAM6, KRTAP10-13P, RP11-163O19.16, OR5D3, RP11-386B1.1, IGHV3-20, TXNP7, IGHD3-9, ENPP7P13, MTCO1P43, RP3-406C18.1, AC009965.1, EIF5P2, UBL5P1, GAPDHP53, GOLGA6L16P, RP11-347H15.6,
OR56A7P, AC008984.5, OR7E156P, TRMT112P4, TAAR4P, WASF5P, IGHV4-55, AP006288.1, GU182351.6, TRAV28, RP11-646J21.7, RP11-795A2.3, CTD-3093B17.2, RP11-797H7.6, IGHV3-7, ANKRD66, CETN1, SLC22A6, RP11-235D19.2, RP3-425C14.7, TRDV2, CROCC2, FAM197Y1P, IGLV3-24, MRPL57P1,
PHKG1P4, ELOCP11, ELOCP16, SNRPGP11, OR51A1P, IGFN1, RP11-160K17.1, RP11-407N17.2, ZAN, IGHV3-47, IGHV4-61, IGLV10-54, CABP2, FAM166AP9, IGHV3-11, MTND4P1, NKX2-8, NEFMP1, AC092580.2, FABP5P14, RP1-232L22__A.1, TPH1, MTCO1P9, TSPY2, RP4-808O4.2,
IGLV4-60, RFPL4AP3, SPG7, RP11-561N12.8, HNRNPDP2, TRBV2, MTND4P14, OR2A15P, REG1CP, IGLV1-40, AC006022.4, RP11-536P16.3, RP11-316E14.2, RP11-432M8.1, CTD-3020H12.3, PRR20FP, RP11-1292F20.1, RP11-165D20.1, RP11-19P22.3, RP11-296L20.1, RP11-441G8.1, RP11-529I21.2, TSPY14P, TSPY25P, RP11-707M1.9,
KRTAP10-9, RP4-569D19.5, AC011155.1, PDE11A, RP11-252C24.2, RP11-698E18.1, CNGA2, NDUFA5P10, GU182351.10, PHB1P17, HHLA1, IGKV2-24, RP11-812E19.9, SLC5A4P1, AE000660.4, AC000111.5, PRR21, CTD-2165H16.3, SERPINA13P, RP11-12D5.4, MTCO2P8, MUC3A, MTND4P5, PRR30, PDHA1P1,
MUC5AC, Z95114.7, OR11L1, HEPACAM, IGKV1-6, RP11-756D7.1, RP4-725K1.1, OR4H6P, MTCYBP13, AC069513.1, RP11-358N4.3, NPAP1P6, RP11-44M6.3, RP11-128B16.5, IGHV3-13, IGKV1-16, CACNA1D, MTATP6P20, RP11-345F18.1, FAM184B, DPPA4, RP5-892G5.2, IGLV2-14, DLGAP3, IGLJ3,
MSX1, FAABTP, RPSAP48, OR3B1P, IGLV3-19, GOLGA2P6, CTD-2324A24.2, SLC22A8, BX072566.1, OR6N1, LINC02694, ACTL9, KIR2DS2, DOCK7, WASF1P1, MUC2, NDUFS5P1, IGLV1-47, ONECUT1, CACNA1F, PARD6B, RNF168, PTH2, RRP15, SPATA31E3P,
OR2M3, IGLC1, MZB1, DNASE1, NDUFV3, CH17-224D4.2, OR8U3, ZC3H8, IGKV2-29, OR52P2P, LCN8, OR2L9P, MTCO3P40, MTND3P23, ADAM3B, FAM169BP, OR6R1P, IGHV3-33, STUM, HNRNPH3P1, PCNPP2, MGAT4EP, CTD-2613O8.1, SRSF6, ACTR3BP2,
HCFC2P1, OR9Q2, KRT9, IGLV2-8, PPARA, HMGB3P2, CTD-2083E4.5, RP11-365D9.1, LRAT, HSPA4, ADAM18, ZNF397, OR12D1, TRBV18, EPS8L3, GK2, SHANK1, MC2R, MUC6, AC079807.3, CRHR2, RAD54L2, RP3-340H11.2, IFNK, SERBP1P2,
IGKV1D-37, MTND2P14, RP11-96J19.4, RP13-379L11.3, MTCO1P20, SCGB3A2, EVX1, IGLL5, LRRK1, HIGD1C, PLCE1, RP11-347C12.9, AC079753.4, RP11-928F19.3, CST8, IGHV3-62, ZNF26, KRT1, CDY18P, CD47, ACE3P, AC026150.6, DNAJB8, MTCO2P21, IGHA1,
C1QTNF9, CLIP1, GOLGA6L22, DDX3P2, RIPOR2, RP11-72I2.1, OPRPN, SLC25A37, CEBPZOS, RP11-38O23.3, S1PR2, RP11-295P22.4, BTBD9, SLC13A5, TLR7, OR51F2, LMOD3, DPPA3, OR52S1P, SLC17A7, RP11-974F13.5, OR5K4, TSPY7P, CABP1, NPAP1P4,
MTND5P23, IGLCOR22-2, USP8, IGKV2D-28, IGHE, GSG1L, GDPGP1, RP11-667K14.8, MTND5P31, OR2AI1P, RP4-682E18.1, TRBJ1-4, RP11-305A4.5, CYP11B2, MYCLP1, CTD-2014N11.3, ZNF317P1, HNRNPA1P54, NEUROD2, AC091813.2, AC063976.2, RP11-74D7.1, MAFF, GMFB, RP11-474L11.5
